Set: periventricular stratum of p2Lim
Species: Mus musculus (genes given as human orthologs)
Database: Harmonizome dataset Allen Brain Atlas Adult Mouse Brain Tissue Gene Expression Profiles
Set type: tissue
Association: gene-tissue associations by differential expression of gene across tissues
Measurement: gene expression by in situ hybridization

High expression (308):
LTO1, RIPPLY2, CES5A, TPH1, MLYCD, LCN8, ARHGAP29, LSS, CBLN4, CEMIP2, MEX3C, TTLL10, FGF16, ZYG11A, KREMEN2, PLEKHA8, LHFPL2, YDJC, SLC26A9, BTBD16, KNTC1, DDX28, CHST3, KLK10, LYPD6B,
TDP1, PTGS1, NT5E, NXPH1, IL9R, OR51B6, LTBP1, OXNAD1, ITGAE, ZNF592, PDCD1, TEKTL1, TH, GC, SNX29, SURF6, TRMT10C, SRPK3, SULT1C2, ACOT13, PSTPIP1, SCGB1A1, CFAP251, MAP10, OR1J1,
KDELR2, RECQL4, P2RX7, HDAC9, ALK, YWHAQ, DISP3, DIO1, PPP3R2, BNIP2, TRIP13, LYPLAL1, DCSTAMP, DIPK1C, RCN2, TNKS, SLC25A37, ADGRF1, LHFPL3, EPHA1, CLCF1, CIB3, LRRC8B, ABHD16B, CRELD1,
ADGB, PRAP1, VGLL1, E4F1, SLC25A41, NDC80, SHD, SLC45A2, PPIE, GALK2, RNF220, HSD17B1, TEKT4, NHLRC2, ZNF423, IQCK, ADGRF5, NADSYN1, B3GNT4, SLC28A1, TRNT1, CCNE1, UBE2E3, MAU2, SLC6A16,
POC1B, CNKSR1, LSM1, BATF3, SPAG4, BPIFB3, LYPD6, DCTN2, PRKD1, TMEM114, CTNNA2, CLEC4A, ADAM30, HMX3, SLC36A4, B4GALT5, SLC46A2, NRIP2, ADGRV1, EDIL3, ZMYND19, MRGBP, APCS, AXIN2, GLRA3,
VAC14, ZNF395, GK, MGST3, TBC1D23, LY6D, CFAP96, EPHA8, SLC7A13, CHAF1B, ACSS1, DNHD1, C8orf76, GABRA4, FZD9, PPP1R3A, HIVEP1, RBMS3, NUDT18, RNPEP, INVS, SUCO, LSM11, KCNJ2, ARSJ,
AHR, PRR18, IFI35, SGMS1, ACVR2B, APOLD1, DDR2, IRF8, MED12L, FSCN1, SPSB3, TAGLN3, CACNA2D4, HLF, TENT5D, PUM1, XYLT2, AOC3, FGF21, CCDC191, RAD50, NKAIN2, FBXO36, TTC19, PUF60,
C9orf152, LOC730159, PYCR2, TWIST2, MGST2, HMMR, TRPM6, DPEP2, GFRA4, TRIM17, NOPCHAP1, PGK2, SRPX, BBS4, SLC25A43, OR6F1, LIG4, REG1B, MAGOHB, CD44, GUCA2A, AHRR, PAQR3, IL12A, KLHL18,
FZD5, CREBRF, ARHGAP30, SNAPIN, MIEF2, KLF6, STX2, JAM3, OR2V2, RTP1, SLITRK6, CFAP20, CCDC157, STX5, UTP14C, MAGI3, STYXL2, TAFA5, TUBB2A, PEX2, ZNF665, OR8D4, C2orf68, IFT57, ZNF773,
SCUBE2, GKAP1, CTSW, IRF6, AKIRIN1, CACNA2D3, CTPS1, AKR1E2, RCCD1, ABHD12B, PLCXD2, MIX23, CSNK2A2, PIGY, CLSTN3, DNAJC6, NR2E1, ZCCHC7, CCL4, PHAX, PPP2R2D, OBSCN, TRIT1, CXCR4, NLN,
TFCP2L1, NMNAT2, CLEC18B, CFAP100, GLCE, MRGPRD, CTRC, BICDL1, GPR153, NUDT13, TACC3, DMRTA1, NKG7, PPARGC1A, SLC22A16, NEURL3, ARL8A, INTS4, SERPINB9, YES1, ZNF672, RRAD, PYGL, CCDC122, SYT9,
SPINT1, SPEM2, RNFT2, TLR9, CACHD1, CXCL6, ZSCAN5B, MIF4GD, NANOS3, TEDDM1, TAF2, CLEC7A, PAXX, CFAP97, WIPF2, TRUB1, NHLH2, ZNF18, TRIM8, PIGL, SLIRP, TMEM127, IER3, RAD51B, ZNF689,
SPATS2L, EVL, KLRD1, GALC, ELAVL2, FTH1, TBC1D16, EPHA2

Low expression (278):
BCL2L11, CCL22, HTR5A, ODAD4, CDKN2AIP, HAS1, FABP6, CBLN3, MYO1E, PCDHGA3, KLHDC7A, BCL2L10, PSMB8, NEU2, GATA4, CCL2, RNF144B, CEP192, CATSPERD, SPEF2, FOXS1, CD3D, TAMM41, ZNF691, CFLAR,
BAZ1A, MYORG, PRADC1, KLHL40, BCL9L, PLPPR1, LCMT2, MRC2, CSAD, UBE2D2, ARHGEF26, FOXF1, DPP3, STARD13, TADA2A, CEP57L1, HAO1, TM4SF4, BLOC1S3, AOX1, POLR2E, ISLR2, SLC9A9, LCORL, ZBTB26,
NRXN1, KCNV1, TRPM8, TPRKB, PPIL6, ELP4, FREM1, NEIL3, ZNF583, TOR3A, GPR34, LAPTM4B, GRXCR2, NAT2, NRAS, ZFYVE26, PDZRN3, SLC4A1, PALMD, GDF9, CLVS2, HPSE, C1QTNF3, ARMH1, AADAC,
CCDC80, RAB3D, C3, HP, PRDX6, RBP1, MRPL52, RSPO2, GBP7, CCNA1, SERPINA7, GTF2A1, APOBEC4, GDPGP1, RBPMS, PLA1A, MPZ, CPA1, SPTB, HHAT, MEI1, TMEM213, ANO9, ADH1C, PDLIM4,
SNX4, PLSCR1, PSPN, GSTM5, GBP4, C1orf162, SDC4, HFE, INHBC, MRPL24, CCDC121, KERA, CDH26, HYLS1, MIOX, FAAP24, BOLA1, SEPTIN6, TTR, LGALS3BP, AP1G2, ALOX12B, STYK1, OTOR, IFIT1B,
CYP20A1, XYLB, SPTLC3, KRT39, SLC22A25, DENND4C, SLC6A14, ANKDD1B, ADAT2, RAB32, HTRA4, TRMT13, NIFK, GAB3, PRLHR, PRSS22, OCSTAMP, RAB17, RGMB, CYB5D2, DPT, SH2D4A, MMP8, NEMP2, FRMD6,
CD28, METRNL, DHDH, ALOX12, PDE6A, RNASE4, C2orf76, GLYCTK, LIAT1, ELMO3, BMP3, TBXA2R, CDKN3, SMAD3, PIP5K1B, GRK1, ZNF282, GTF2E2, RASL11B, ZFAND2B, GRXCR1, POLI, NPPC, FAM228B, DDN,
FASLG, CXCR2, CYP4A11, TMCO4, SP110, MS4A1, PANX3, ARHGAP10, SLC5A11, VASN, AHDC1, ORC5, RBBP8, YAE1, IFNA4, BSPRY, ATP10B, HEATR5A, ZNF362, AMPD1, CIAO3, CDH17, OCA2, FGF6, HABP2,
BORCS5, LIFR, GAB2, TTLL3, C11orf91, OR51A7, BCR, RWDD2B, NEK6, LRRC8E, OR13A1, SLC4A11, PGM2, FEZF2, NRTN, SGPP1, EPB41L1, C8B, GMPPB, MZB1, HERC6, SIPA1L1, APOB, QPCT, LGR4,
KBTBD2, TM9SF1, BTG3, SRSF11, SLC2A12, MAB21L4, MTMR12, GPC6, TMEM267, TMEM185B, HOXC13, EPHX1, NUFIP1, SEC14L3, OR13D1, CPLX3, ACSM4, SCNN1B, MCOLN2, TTC38, GUCA1B, NOX3, LIPH, OTOP1, MAP3K13,
DIABLO, SLC13A3, TNIP3, CCDC13, SLC44A4, LPAR4, NUDT22, TRDN, SLC9B1, OSR2, DMRTB1, FAM227B, CCHCR1, TMEM178A, TKTL2, ZNF648, TLR8, DEF6, NUFIP2, SH3BP5, DSE, RPGRIP1L, RGS14, CLEC12B, CNOT4,
CD36, LCLAT1, RASD2
